Organism: Danio rerio
Source: FishEnrichr library GO Biological Process GeneRIF Predicted zscore
Set type: genes predicted for the term from their co-expression with genes already linked to it

Genes (66):
olfm1a, pak1, mstna, diras1a, atp6v0cb, asic1a, scn8aa, mapk8ip3, synj1, appb, slc1a2b, zic1, arnt2, stmn4, cdk5r1b, pth2, gabrb2a, cacng2a, homer1b, kif5aa, slc6a5, dmxl2, slc17a7a, kif1b, tcf7l2,
mlc1, nrxn2a, rac3b, sptan1, apc, vamp2, map1b, trim9, ftr82, s100b, snap25a, cacna1ab, hsp70.3, mtbl, cntn1b, glra1, chd5, atp6v1aa, dkk3a, cacna1da, atp6v1h, clcn2b, atp6v1b2b, ccdc136b, gja1b,
slc4a4a, elavl4, ntrk3a, dharma, zbtb4, clstn1, arhgap1, maptb, ldb2a, cplx2a, crhb, lurap1, hsp90aa1.2, fez1, cacna1aa, appa

Gene list: peripheral nervous system myelin formation (GO:0032290)
